GO term: negative regulation of membrane hyperpolarization
Species: Rattus norvegicus
Database: Gene Ontology annotations
Description: Any process that stops, prevents or reduces the frequency, rate or extent of membrane hyperpolarization.
Identifier: GO:1902631
Synonyms: down regulation of membrane hyperpolarization; down-regulation of membrane hyperpolarization; downregulation of membrane hyperpolarization
Parent terms: is a negative regulation of biological process; is a regulation of membrane hyperpolarization
Regulates: negatively regulates membrane hyperpolarization
Aspect: biological process
Evidence codes: IMP mutant phenotype; ISO sequence orthology

Genes annotated directly (3):
- Crtc1 (CREB regulated transcription coactivator 1): acts upstream of or within, ISO
- Rbfox2 (RNA binding fox-1 homolog 2): involved in, IMP PMID:28993448
- Sod2 (superoxide dismutase 2): involved in, IMP PMID:20529999
